Disease: centronuclear myopathy
Species: Danio rerio
Database: Alliance of Genome Resources disease annotations
Description: A congenital structural myopathy characterized by abnormally located nuclei in skeletal muscle cells. The nuclei are located in the center of the cell, instead of their normal location at the periphery.
Identifier: DOID:14717
Synonyms: centronuclear myopathies; MTM1; myotubular myopathies; myotubular myopathy; myotubular myopathy 1
Parent terms: is a congenital structural myopathy
Child terms with annotated genes: autosomal recessive centronuclear myopathy (7); autosomal dominant centronuclear myopathy (8); centronuclear myopathy X-linked (12)
Evidence codes: IEA electronic annotation; TAS traceable author statement

Associated genes (14):
- dnm2a (dynamin 2a): implicated via orthology, IEA based on DNM2 (Hsa), Dnm2 (Mmu)
- dnm2b (dynamin 2b): implicated via orthology, IEA based on DNM2 (Hsa), Dnm2 (Mmu)
- klhl31 (kelch like family member 31): implicated via orthology, IEA based on Klhl31 (Mmu)
- mtm1 (myotubularin 1): implicated, TAS PMID:27548528; TAS PMID:19197364; TAS (zf711) PMID:27548528 | implicated via orthology, IEA based on Mtm1 (Mmu), mtm-1 (Cel)
- mtmr1a (myotubularin related protein 1a): implicated via orthology, IEA based on mtm-1 (Cel)
- mtmr1b (myotubularin related protein 1b): implicated via orthology, IEA based on mtm-1 (Cel)
- mtmr2 (myotubularin related protein 2): implicated via orthology, IEA based on mtm-1 (Cel)
- mtmr6 (myotubularin related protein 6): implicated via orthology, IEA based on mtm-6 (Cel)
- mtmr7a (myotubularin related protein 7a): implicated via orthology, IEA based on mtm-6 (Cel)
- mtmr7b (myotubularin related protein 7b): implicated via orthology, IEA based on mtm-6 (Cel)
- mtmr8 (myotubularin related protein 8): implicated via orthology, IEA based on mtm-6 (Cel)
- mtmr9 (myotubularin related protein 9): implicated via orthology, IEA based on mtm-9 (Cel)
- pln1 (phospholamban 1): implicated via orthology, IEA based on Pln (Mmu)
- zgc:154055 (zgc:154055): implicated via orthology, IEA based on mtm-9 (Cel)

Further genes annotated to more specific terms (15):
- gfer (growth factor, augmenter of liver regeneration (ERV1 homolog, S. cerevisiae))
- spega (striated muscle enriched protein kinase a)
- bin1b (bridging integrator 1b)
- ccdc78 (coiled-coil domain containing 78)
- mtmr4 (myotubularin related protein 4)
- spegb (striated muscle enriched protein kinase b)
- mxa (myxovirus (influenza) resistance A)
- mxg (myxovirus (influenza virus) resistance G)
- bin2b (bridging integrator 2b)
- dnm3b (dynamin 3b)
- mxc (myxovirus (influenza virus) resistance C)
- amph (amphiphysin)
- mtmr3 (myotubularin related protein 3)
- mtmr14 (myotubularin related protein 14)
- map3k20a (mitogen-activated protein kinase kinase kinase 20a)
